# 12096084-Figure3-2

Organism: Homo sapiens
Source: Harmonizome dataset GeneSigDB Published Gene Signatures
Set type: PubMedID
Association: gene-PubMedID associations by PubMedID of publication reporting gene signature
Measurement: association by data aggregation

Genes (59):
- ACTR1A (actin related protein 1A)
- AFP (alpha fetoprotein)
- AGFG1 (ArfGAP with FG repeats 1)
- BAD (BCL2 associated agonist of cell death)
- BSG (basigin (Ok blood group))
- C2orf68 (chromosome 2 open reading frame 68)
- CALU (calumenin)
- CAPN5 (calpain 5)
- CDK11A (cyclin dependent kinase 11A)
- COPG1 (coat protein complex I subunit gamma 1)
- CTNNBL1 (catenin beta like 1)
- CXCL5 (C-X-C motif chemokine ligand 5)
- DLGAP5 (DLG associated protein 5)
- DNAJB1 (DnaJ heat shock protein family (Hsp40) member B1)
- ENOX2 (ecto-NOX disulfide-thiol exchanger 2)
- FDFT1 (farnesyl-diphosphate farnesyltransferase 1)
- GART (phosphoribosylglycinamide formyltransferase, phosphoribosylglycinamide synthetase, phosphoribosylaminoimidazole synthetase)
- GCAT (glycine C-acetyltransferase)
- GNB2 (G protein subunit beta 2)
- GTPBP1 (GTP binding protein 1)
- GYPC (glycophorin C (Gerbich blood group))
- HBA1 (hemoglobin subunit alpha 1)
- HGF (hepatocyte growth factor)
- ICMT (isoprenylcysteine carboxyl methyltransferase)
- IL17RA (interleukin 17 receptor A)
- IL1B (interleukin 1 beta)
- ILK (integrin linked kinase)
- MAP2K3 (mitogen-activated protein kinase kinase 3)
- MAPRE1 (microtubule associated protein RP/EB family member 1)
- MCM4 (minichromosome maintenance complex component 4)
- MDK (midkine)
- MNAT1 (MNAT1 component of CDK activating kinase)
- MPI (mannose phosphate isomerase)
- NAGA (alpha-N-acetylgalactosaminidase)
- NFE2 (nuclear factor, erythroid 2)
- PAF1 (PAF1 component of Paf1/RNA polymerase II complex)
- PEF1 (penta-EF-hand domain containing 1)
- PHC2 (polyhomeotic homolog 2)
- PISD (phosphatidylserine decarboxylase)
- PPIA (peptidylprolyl isomerase A)
- PTK2B (protein tyrosine kinase 2 beta)
- RAB3A (RAB3A, member RAS oncogene family)
- RUNX1 (RUNX family transcription factor 1)
- SCLY (selenocysteine lyase)
- SF3B4 (splicing factor 3b subunit 4)
- SLC25A11 (solute carrier family 25 member 11)
- SLC9A1 (solute carrier family 9 member A1)
- SPCS3 (signal peptidase complex subunit 3)
- SUMO1 (small ubiquitin like modifier 1)
- TAGLN2 (transgelin 2)
- TATDN2 (TatD DNase domain containing 2)
- TBC1D25 (TBC1 domain family member 25)
- TRIM26 (tripartite motif containing 26)
- TRIM66 (tripartite motif containing 66)
- TUFM (Tu translation elongation factor, mitochondrial)
- UBE2T (ubiquitin conjugating enzyme E2 T)
- WDR46 (WD repeat domain 46)
- ZFTRAF1 (zinc finger TRAF-type and ring finger containing 1)
- ZYG11A (zyg-11 family member A, cell cycle regulator)

Study: PMID:12096084
Link: http://genesigdb.org/genesigdb/signaturedetail.jsp?signatureId=12096084-Figure3-2
